Negative Regulation of G1/S Transition of Mitotic Cell Cycle (GO:2000134)
Homo sapiens, Enrichr library GO Biological Process 2026

Set type: genes annotated to a Gene Ontology biological process
Resource: http://www.geneontology.org/

Genes (35):
- ACVR1 (activin A receptor type 1)
- APC (APC regulator of Wnt signaling pathway)
- BRD7 (bromodomain containing 7)
- CCL2 (C-C motif chemokine ligand 2)
- CDC73 (cell division cycle 73)
- CDK2AP2 (cyclin dependent kinase 2 associated protein 2)
- CDKN1A (cyclin dependent kinase inhibitor 1A)
- CDKN2B (cyclin dependent kinase inhibitor 2B)
- CDKN2D (cyclin dependent kinase inhibitor 2D)
- CRLF3 (cytokine receptor like factor 3)
- DACT1 (dishevelled binding antagonist of beta catenin 1)
- DCUN1D3 (defective in cullin neddylation 1 domain containing 3)
- DLG1 (discs large MAGUK scaffold protein 1)
- E2F7 (E2F transcription factor 7)
- FAM107A (family with sequence similarity 107 member A)
- FHL1 (four and a half LIM domains 1)
- GFI1B (growth factor independent 1B transcriptional repressor)
- GPNMB (glycoprotein nmb)
- INHBA (inhibin subunit beta A)
- JADE1 (jade family PHD finger 1)
- KANK2 (KN motif and ankyrin repeat domains 2)
- KLF4 (KLF transcription factor 4)
- MYO16 (myosin XVI)
- PKD2 (polycystin 2, transient receptor potential cation channel)
- PLK3 (polo like kinase 3)
- PRMT2 (protein arginine methyltransferase 2)
- PTEN (phosphatase and tensin homolog)
- RB1 (RB transcriptional corepressor 1)
- RBL1 (RB transcriptional corepressor like 1)
- RBL2 (RB transcriptional corepressor like 2)
- SLFN11 (schlafen family member 11)
- TFDP3 (transcription factor Dp family member 3)
- WEE1 (WEE1 G2 checkpoint kinase)
- ZC3H12D (zinc finger CCCH-type containing 12D)
- ZNF655 (zinc finger protein 655)
